acetoacetyl-CoA hydrolase activity
Xenopus tropicalis, Gene Ontology annotations

Catalysis of the reaction: acetoacetyl-CoA + H2O = acetoacetate + CoA + H+.

Identifier: GO:0047603
Parent terms: is a acyl-CoA hydrolase activity
Aspect: molecular function
Evidence codes: IEA electronic annotation

Genes annotated directly (1):
- acot8 (acyl-CoA thioesterase 8): enables, IEA
